Organism: Homo sapiens
Source: Enrichr library Cancer Cell Line Encyclopedia
Set type: genes highly expressed in a cancer cell line relative to other lines
Resource: https://portals.broadinstitute.org/ccle/home

Genes (89):
ABCA4 ABCC1 ALDH3A1 ANXA10 ATRN BARX1 CALCRL CDH5 CDH8 CXorf58 CYP4F11 DENND2C DNASE1L3 EFNB1 EGFL6 EMILIN3 F2RL2 FAT2 FEZ1 FYB1 GBP6 GSR HRCT1 HTR1D IGFL1
IL20RB IL40 KIAA0319 KLB KRT14 KRT5 KRT9 KYNU LOC100129960 LOC100292680 LOC100505664 LOC100507033 LOC100507240 LOC100507392 LOC100652994 LOC201651 LRRC8A LTB4R MAOB MDGA1 MFAP5 MGC12916 MIR646HG MMP28 MYL2
NCF2 NDRG4 NECAB2 NEFL NKX2-2 NMRAL2P NOS1 NRG1 NTRK2 OSBP2 OSGIN1 PALM2AKAP2 PAX7 PHEX PSG4 PTHLH RARB RTRAF SOST SOX7 SPARCL1 STON2 SUSD2 SYNDIG1 TAKR
TBX18 TEK TEX36 THBD TMOD1 TNFSF9 TP63 TPPP3 TPRG1 TPRXL TREML3P TRPV4 UNKL VAV2

Gene set: BC3C URINARY TRACT
